Organism: Mus musculus (genes given as human orthologs)
Source: Harmonizome dataset MPO Gene-Phenotype Associations
Set type: phenotype
Association: gene-phenotype associations from phenotyping studies of knockout mice
Measurement: association by various assays depending on phenotype

Genes (905):
VPS54, B4GALNT1, PCSK6, EIF2S2, EPHA1, USP1, TRIM28, BGLAP, ROS1, PDS5B, ZP2, MEIG1, ZEB1, EHD4, RNF168, CBS, LAMA2, GHR, PIWIL2, ELMO1, PPP1R3B, SOHLH1, H2AX, PAFAH1B1, EWSR1,
MARK2, PER2, LOXL1, GPC3, H3-3A, CHD5, FAS, TBPL2, CYP11B2, INSL6, ACP3, EBF2, DND1, PXMP2, BCO2, MTMR2, CLIP1, RANBP9, RSPO2, LPIN1, TBC1D4, GJA1, AQP1, ARX, PLK4,
RABL2A, VANGL2, TYR, GATA5, SPAG9, DLG1, HSPD1, FANCM, AMH, RAD21L1, CREM, CYP19A1, HPRT1, RAD21, SFN, AFP, TEX14, PDPK1, CSNK2A2, CATSPER4, FGFR2, MAEL, SAFB, ELAVL1, MERTK,
SCMH1, BSCL2, MLH3, SPACA1, MAPK1, TOM1L2, CHST10, LIN28A, EXO1, PATZ1, NOS1, KISS1R, ABCA1, DYNLT2, WNT9B, STAR, PSMC3IP, SPEF2, CDK6, HOXA10, SH2D3C, ZBTB16, NR1H2, NCOA2, IL2RG,
ACTB, STC2, HERC2, AGPS, LRP8, SPMAP2, PPM1D, ARL4A, HORMAD2, SYCE2, TIAL1, PIWIL4, NHLH2, LBR, CASP3, CYP26B1, TSSK6, ATAT1, SH2B1, TCF21, BMF, BCL2, CD59, SCN8A, VIPR2,
INSL3, ATF4, NR1H3, ODF2, CHTF18, UBE2D2, SMAD5, TRAF6, NEK1, APC, CAV1, GALP, PTX3, SPTBN1, SUN1, CDKN2A, HSPA4, FANCA, ARHGDIA, CSF2, GNPTAB, SMPD1, BMP5, BMPR1B, MIDN,
GPX5, KDM2B, SGPL1, AMPH, GDF7, TNF, TBC1D20, PEX7, HPGD, SMCHD1, LHCGR, PCSK4, PIWIL1, USP2, SLC26A4, SMARCAD1, KDF1, KRAS, PLG, SALL4, CBX2, IMMP2L, HFM1, CNBD2, GATM,
IP6K1, LMTK2, KDM3A, LASP1, CTSV, NXPH1, GPRC6A, PTH2, ENTPD5, SRD5A2, ZNF274, MEOX2, NPR2, OTX1, CDK5RAP2, BSG, SLC19A2, FANCD2, NRIP1, PRDM9, MMP14, PPP1CC, LRP2, BCL2L1, ATXN2,
TET1, ZC3HC1, PTTG1, TGFB2, LFNG, LIPC, CSF1, POSTN, BMAL1, HEXA, STYX, KITLG, NOG, KDM4D, SMC1B, ZP1, CEBPB, IL2RB, NKD1, PSEN1, PTGER2, INPP5B, SPO11, TSN, IL15,
BMP15, SLC19A1, ADAMTS2, AKT1, CGA, WHRN, CNOT7, WDR48, AMBP, CACNA2D2, RARA, RBM44, PTCH1, BTRC, WT1, CDKN1C, RAD51C, CDKN1B, VRK1, TDRKH, ADAD1, DACT1, MSH4, SYCP3, CXCR2,
S100A11, NEURL1, TDRD6, GADD45G, PLD6, VDAC3, CBL, MEN1, GAL, NRTN, STRBP, BMP8A, SERPINE2, ITGB7, BDKRB2, SERPINC1, ATN1, RNF17, HELQ, TBXT, NCOA1, SFRP1, SIAH1, CD9, KCNJ6,
SLC9A3, EPB41L2, CD44, HNF1A, NAT1, ASB1, BRWD1, TEX15, BCL2L2, ASPM, PSIP1, STRA8, TMPRSS6, OVOL1, HSPA4L, KMT2E, CIRBP, CCDC169-SOHLH2, CASP2, GAL3ST1, TEKT4, CDK16, PAFAH1B2, RORA, TDRD9,
FZD1, KATNB1, PRDX4, TYROBP, GTSF1, CDC20, BRCA1, PTGS2, PIP5K1A, SPIN1, HSD17B4, SULT1E1, SOD1, CR1L, FGF9, DNAJC6, UBE2Q1, MAP7, TSC22D3, SLC14A1, PRSS37, CDK2, SMAD1, IRS2, ATP2A2,
LHX1, GPX4, FHL5, CHD7, CADM1, VGF, PRL, UBE3A, ANTXR2, VHL, RSPO1, HORMAD1, GPR149, FSHB, TNS2, DMRTA1, MCM8, BRD4, DAZ2, GEM, PEG3, FMR1, NSUN7, ING2, SHB,
AKT2, AHR, ZP3, FOXN1, FGF23, TPGS1, DPCD, NR5A1, RIMBP3, MKKS, FXR1, PORCN, PUM2, BBS4, KIF18A, SNAI2, TDRD5, SCARA5, CPEB1, IKBKG, ARHGDIB, CA2, CAPN3, RLIM, ERCC2,
ACOX1, CDK4, CIP2A, EGR1, CXCR4, MCPH1, RBM5, FOXP3, HMGB2, DDX25, CALCRL, HCN2, MEIOB, NR0B2, NTRK2, ROR2, GGT1, RNF8, CCS, PRDM14, CRTC1, GMCL1, DAZAP1, CYP17A1, LEPR,
GALNT3, HMGA1, ALKBH5, OPRM1, CAMK4, SOX9, MEI4, KLHL10, TERB1, TNP1, OTX2, GTF2I, NPEPPS, SCARB1, BBS1, BCL6, SEPTIN12, EMX2, PIN1, FOXI1, IDO1, SCG5, REC8, P2RX1, TOP3B,
ABL2, NANOS3, EGR4, FKBP4, HOXA11, CELF1, H1-7, HOOK1, LRP6, CKS2, FIGLA, DHH, LHFPL2, PSAP, MLH1, PBX1, KATNAL1, ELOVL2, NXF2, GPR3, DMRTC2, RXFP1, TIMP1, PRNP, APAF1,
CATSPERD, FANCG, DMRT3, FSHR, PIK3CA, RANBP1, CTCFL, PRM2, CCND2, HSF2, SOX2, MAN2A2, CSF1R, BMP4, AGFG1, HSP90AA1, EPHB6, AFF4, ESR2, PHYH, SLC26A8, SELENOP, MAGEL2, NCKAP1L, BBS2,
TTLL5, AKAP4, DRD2, CREB3L4, HMGA2, ANTXR1, GAMT, NR0B1, PTP4A2, RDH10, OCLN, HSPA2, DKKL1, TPST2, MARF1, WNT7A, STUB1, CCNB1IP1, PLAU, PRLR, FAM20C, GJA4, AKAP12, SERPINA5, ITPA,
DHCR24, MSMB, AURKB, BRCA2, MORC1, GATA4, RXFP2, SP4, LHX3, TERC, IGF2R, ADRM1, GSTK1, PTDSS2, AKAP1, OAZ3, DMC1, FADS2, UBB, FZD4, COMT, TNP2, CST3, ESR1, TP73,
CYP26A1, RAD18, CIT, ACSBG1, B4GALT1, GOPC, CLCN2, GRID2, HTR1B, IL11RA, BUB1B, CTTN, SLC25A31, HSF1, WNT6, LDB1, DMRT1, PABPC1L, NR5A2, TEKT3, PICK1, PEPD, CLPP, ZGLP1, NKX2-1,
LMX1A, MGAT2, PRND, CCNE2, LHB, TMF1, RPL29, DMTF1, KIF19, WWOX, EDA, MAB21L1, NUPR1, STAG3, TINF2, GTF2A1, JUND, MCM9, MNS1, PLEKHA5, LAMC1, SLC12A2, VIP, EFEMP1, LHX9,
MFGE8, TP53, GBA2, ZNF148, CUL4A, SYCE3, ZFX, LZTS2, EFNB2, E2F6, GNRHR, PDGFA, PTEN, NR2F2, DHX58, COL1A1, CATSPER3, IFNGR1, MKS1, TEX11, ZNF384, CELF3, DNMT3L, PANK2, TBX3,
AMHR2, FKBP6, CDKN2C, RAB25, PDE3A, NUP210L, AK7, PAPOLB, CENPB, AR, CACNB4, SYCP1, UBR2, MAD2L2, TRIM25, GDF9, STX2, NOTCH3, ADIPOR2, TNFAIP6, KPNA1, PADI6, MOS, FABP9, HERC4,
CABLES1, CYP11A1, ETV5, PGM3, ZPBP2, SIRT1, SYCE1, PAX2, RBP4, PRM1, ADRA1B, FETUB, PGR, SKP2, BOLL, DPY19L2, PLEKHA1, HCST, PLAG1, EPHB2, NOS2, FBN1, BUB1, TAS1R1, FOXL2,
PUM1, ACVR2A, SHH, CDKN2D, POLG, GDNF, M1AP, XIST, WNT4, MND1, FASLG, SLX4, FANCC, OCA2, MYO6, RAD23B, SERPINF1, OSR1, SPEM1, INHA, CHD2, PDCD4, ODF1, SNRPE, TASP1,
INHBA, FOS, ATM, JAM3, SPATA22, SEPTIN4, NPM2, MTHFR, LOC101929327, APEX1, PROP1, CRISP1, TEX12, AGO4, FANCL, ROBO1, DDR2, HOXA13, DNAJC5, RET, AGTPBP1, ACSL4, TEKT2, TRPV6, PHB2,
E2F1, ADGRG2, UTP14C, MANBA, BRDT, PCNA, PLTP, GNRH1, EHD1, PTS, PFDN5, LIPE, CIB1, KRT14, PRDM1, AKAP9, CAPZA3, FEM1B, SUPV3L1, ATP1A4, CLDN11, RNF212, TKT, PMS2, SOX8,
NPHP1, CYP7B1, SPAG6, FOXC1, LACTB2, FGF10, MSH5, OTC, CSHL1, NCOA3, MOV10L1, TBPL1, SRY, DICER1, NME5, AURKC, QKI, SNORD50B, LIF, SPESP1, DDX20, LEP, FUS, CDKN1A, TAF4B,
ENO4, DNAJA1, DEDD, RHCG, REST, PLA2G3, DDX4, TK1, ABCG5, AQP8, NR2C2, TDRD1, KISS1, CFTR, APOB, VDR, C1GALT1, ATR, PLCB1, SPINK2, TERT, EIF4G3, ASZ1, RLN1, WNT5A,
EGFR, NPHP4, YBX2, MYBL1, TALDO1, SLC22A5, NECTIN2, LMNA, MAP3K4, NOBOX, PTGS1, GNPAT, SLIRP, LATS1, SMPD3, CSTF2T, JMJD1C, FREM1, KIT, SESTD1, KIF7, PRKCE, TTLL1, SCRIB, ALMS1,
BAD, PTPN6, RBP1, WDR77, VAV1, ALKBH1, KRT19, TARBP2, RSPH1, TAF7L, ARL6, PGD, TIPARP, LGR4, BMP8B, INS, SLC4A2, ADM, PARL, NPC1, HIP1, LIMK2, NPPC, ZFP42, FST,
PAX8, HOXB13, SELENBP1, EAF2, MDC1, FYN, PROKR2, PHF13, BCS1L, NBN, GLI3, LRAT, TP63, KL, TDRD7, ZPBP, HMOX1, PCSK1, RBMS1, PTPN11, HDAC2, XPA, RXRB, ADAMTS1, VSX2,
STAT5A, CPAP, CDC25B, NKX3-1, ERRFI1, ZNF35, GOLGA3, GALNTL5, YBX3, CCNA1, NOS3, MXI1, SLC14A2, PIP, PAIP2, CBX3, NDC1, UBE2B, CHST8, HOXD13, MST1R, FNDC3A, MECP2, CYP27B1, BECN1,
SIX5, ADCY10, FMN2, SOX3, MEI1, NANOS2, BAX, PSME4, ARID5B, SGO2, SYCP2, PRSS21, TMPRSS11A, IFNG, SEC23IP, SNORD50A, FOXO3, TRIP13, UACA, LARP7, MAP2, HEXB, SBF1, RARG, WIPF3,
SPAG16, CTDNEP1, PCYT1B, FOXJ1, EPHA4

Gene set: abnormal reproductive system morphology
A structural or developmental anomaly of any of the tissues involved in the genital system. (Human Phenotype Ontology, HP_0012243)
Link: http://www.informatics.jax.org/searches/Phat.cgi?id=MP:0002160
